# colitis, ulcerative; crohn disease;

Organism: Homo sapiens
Source: Harmonizome dataset GAD Gene-Disease Associations
Set type: disease
Association: gene-disease associations curated from genetic association studies
Measurement: genetic association by data aggregation from genome-wide association and other genetic association studies

disease cluster belonging to disease group immune (Genetic Association Database)

Genes (40):
- PHOX2B (paired like homeobox 2B)
- CTLA4 (cytotoxic T-lymphocyte associated protein 4)
- IBD5 (inflammatory bowel disease 5)
- NKX2-3 (NK2 homeobox 3)
- SLC22A5 (solute carrier family 22 member 5)
- CIBAR2 (CBY1 interacting BAR domain containing 2)
- CARD9 (caspase recruitment domain family member 9)
- JAK2 (Janus kinase 2)
- PTPN2 (protein tyrosine phosphatase non-receptor type 2)
- IL23R (interleukin 23 receptor)
- SLC22A23 (solute carrier family 22 member 23)
- IRGM (immunity related GTPase M)
- PTPN11 (protein tyrosine phosphatase non-receptor type 11)
- PDCD1 (programmed cell death 1)
- CAVIN1 (caveolae associated protein 1)
- GCKR (glucokinase regulator)
- MST1 (macrophage stimulating 1)
- ATG16L1 (autophagy related 16 like 1)
- IL21 (interleukin 21)
- MUC19 (mucin 19, oligomeric (gene/pseudogene))
- FAS (Fas cell surface death receptor)
- CDKAL1 (CDKAL1 threonylcarbamoyladenosine tRNA methylthiotransferase)
- GSDMB (gasdermin B)
- IL12B (interleukin 12B)
- SLC22A4 (solute carrier family 22 member 4)
- NCF4 (neutrophil cytosolic factor 4)
- TLR9 (toll like receptor 9)
- SBNO2 (strawberry notch homolog 2)
- IL18RAP (interleukin 18 receptor accessory protein)
- IL2 (interleukin 2)
- PUS10 (pseudouridine synthase 10)
- HERC2 (HECT and RLD domain containing E3 ubiquitin protein ligase 2)
- RUNX1 (RUNX family transcription factor 1)
- LACC1 (laccase domain multifunctional purine nucleosidase 1)
- DLG5 (discs large MAGUK scaffold protein 5)
- STAT3 (signal transducer and activator of transcription 3)
- CEP43 (centrosomal protein 43)
- CCNY (cyclin Y)
- LYRM4 (LYR motif containing 4)
- NOD2 (nucleotide binding oligomerization domain containing 2)
